# Hereditary coproporphyria

Organism: Homo sapiens
Source: Enrichr library Rare Diseases AutoRIF Gene Lists
Set type: genes associated with a disease
Resource: https://amp.pharm.mssm.edu/geneshot/

Genes (22):
- KLF4 (KLF transcription factor 4)
- ALAD (aminolevulinate dehydratase)
- CHIA (chitinase acidic)
- PPOX (protoporphyrinogen oxidase)
- HMBS (hydroxymethylbilane synthase)
- AHR (aryl hydrocarbon receptor)
- MPG (N-methylpurine DNA glycosylase)
- AGA (aspartylglucosaminidase)
- CPOX (coproporphyrinogen oxidase)
- G6PD (glucose-6-phosphate dehydrogenase)
- FECH (ferrochelatase)
- MAL (mal, T cell differentiation protein (MAL blood group))
- POMC (proopiomelanocortin)
- AIDA (axin interactor, dorsalization associated)
- UROD (uroporphyrinogen decarboxylase)
- GATA1 (GATA binding protein 1)
- AIP (AHR interacting HSP90 co-chaperone)
- HFE (homeostatic iron regulator)
- ECD (ecdysoneless cell cycle regulator)
- PIP (prolactin induced protein)
- CPO (carboxypeptidase O)
- HEXA (hexosaminidase subunit alpha)
